Set: CHOLECALCIFEROL
Species: Homo sapiens
Database: Harmonizome dataset DGIdb Drug Targets 2026
Link: https://dgidb.org/results?searchType=drug&searchTerms=CHOLECALCIFEROL
Set type: drug
Association: protein-drug associations by data aggregation and curation
Measurement: association by data aggregation

Genes (10):
RORC ALOX15 VDR ESR1 MAPT GMNN NFE2L2 EHMT2 CYP3A4 AR
